spectrin binding
Drosophila melanogaster, Gene Ontology annotations

Binding to spectrin, a protein that is the major constituent of the erythrocyte cytoskeletal network. It associates with band 4.1 (see band protein) and actin to form the cytoskeletal superstructure of the erythrocyte plasma membrane. It is composed of nonhomologous chains, alpha and beta, which aggregate side-to-side in an antiparallel fashion to form dimers, tetramers, and higher polymers.

Identifier: GO:0030507
Parent terms: is a cytoskeletal protein binding; is a protein-containing complex binding
Aspect: molecular function
Evidence codes: IBA biological aspect of ancestor; IEA electronic annotation; IPI physical interaction; ISS sequence or structural similarity; TAS traceable author statement

Genes annotated directly (6):
- Patronin (patronin): enables, IEA
- Ank (Ankyrin): enables, IBA
- CG5921 (uncharacterized protein): enables, ISS
- lva (lava lamp): enables, TAS PMID:12563275
- AnxB9 (Annexin B9): enables, IPI with kst PMID:21878499
- crb (crumbs): enables, TAS PMID:12500938
